Compound: PD145928
Species: Homo sapiens
Database: Probes & Drugs

Targets (4):
- BCL2 (BCL2 apoptosis regulator): biochemical pActivity 6.32
- BCL2A1 (BCL2 related protein A1): biochemical pActivity 5.3
- BCL2L1 (BCL2 like 1): biochemical pActivity 5.92
- MCL1 (MCL1 apoptosis regulator, BCL2 family member): biochemical pActivity 6.08
